Breast_VandenEynden07_269genes-hypoxia_angiogenesis
Homo sapiens, GeneSigDB

Hypoxia and (lymph)angiogenesis-related gene list

Tissue: Breast
Study organism: Human
Platform: multiple platforms
Source paper: PMID 17295094, GeneList1

Genes (266):
AC008810.1 ADAMTS1 ADAMTS8 ADD1 ADM AGGF1 AGPAT2 AGTPBP1 AMOT ANG ANGPT1 ANGPT2 ANGPTL3 ANGPTL4 ANPEP ARNT2 AURKB AZU1 BAX BCL2 BHLHE40 BIRC5 BNIP3L BTG1 CA1
CA12 CA9 CAMK2G CAMTA1 CASP1 CAT CCL2 CCN2 CCND1 CD36 CDC34 CDC42 CDH5 CDK20 CEACAM1 CHGA CLIP1 COL18A1 COL1A1 COL4A3 CREBBP CSF3 CST7 CSTB CXCL1
CXCL3 CXCL8 CYGB DAPK3 DCTN2 DNAJB1 DR1 E2F3 E2F6 ECE1 EEF1A1 EFCAB13 EFNA2 EFNA5 EFNB2 EGF EGFL7 EGFR EGLN2 ENG ENO1 EP300 EPAS1 EPHB4 EPO
ERBB2 EREG ERO1A ETS1 F2 FAM13A FCRL3 FGF1 FGF2 FGF4 FGF6 FGF7 FGFR1 FGFR2 FGFR3 FGFR4 FLT1 FN1 FOS GAP43 GNA11 GPI GPX1 GSTO1 GYS1
HAND2 HBB HGF HIF1A HIF1AN HIF3A HILPDA HK2 HMOX1 HPSE HYOU1 ID1 ID2 ID3 IFNA1 IFNB1 IFNG IGF1 IGF2 IGFBP1 IL10 IL12A IL18 IL1A IL1B
IL6 IL6ST IPCEF1 IQGAP1 ITGA5 ITGAV JPT1 KAT5 KDR KHSRP KIT KLK3 KRT1 LCT LDHA LEP LIPE LOX LYVE1 MAN2B1 MARS1 MDK MIXL1 MMP14 MMP19
MMP2 MMP9 MOCS3 MSR1 MT3 MYBL2 MYCN MYL11 NAA10 NDRG1 NOS2 NOS3 NOTCH1 NOTCH4 NPPB NPY NRP1 NRP2 NUDT2 P4HA1 P4HA2 PCNA PDGFA PDGFB PDGFRA
PDGFRB PDIA2 PDPN PEA15 PECAM1 PF4 PFKP PGF PGK1 PGRMC1 PLAU PLOD3 PLXDC1 PPARA PPIA PPP2CB PRL PROX1 PRPF40A PSMB3 PSME2 PTGS1 PTGS2 PTN PTX3
RARA RASGRF1 RHOB RHOBTB3 RNASE4 RPL13A RPL28 RPL32 RPL37 RPS2 RPS7 RPS8 S1PR1 SAE1 SERPINB5 SERPINF1 SH2D2A SLC2A1 SLC2A3 SLC2A4 SLC2A8 SMAD1 SMAD5 SMAD7 SNRNP70
SOD2 SORD SPARC SPP1 SPTBN1 SUMO2 TEK TGFA TGFB1 TGFB2 TGFB3 TGFBR1 TGFBR2 TGFBR3 TH THBS1 THBS2 THBS3 THBS4 TIE1 TIMP1 TIMP2 TMPRSS6 TNF TNFAIP2
TNFRSF12A TNFSF15 TNNI3 TOP1 TRGV9 TST TUBA4A TYMP UCP2 VARS1 VEGFA VEGFB VEGFC VEGFD ZNF135 ZNRD2
